YY2 (YY2 transcription factor)
Homo sapiens, ChIP-Atlas target genes

Method: ChIP-seq peaks within 1 kb of the transcription start site, averaged over public experiments; at most 1,000 genes are listed

Genes ranked by mean peak score (1000):
CXXC1, ENOSF1, CCDC174, EIF2D, IPO8, PRR14, MRPS35, LEMD2, ATP13A1, USP31, ZNF585A, NELFA, ZNF614, ZNF793, POLR2J3, HAGH, FAHD1, ECH1, CPPED1, FBXL19, RPTOR, MRM3, GLOD4, MPDU1, LOC100996842,
TOMM22, KNL1, TCP11L1, MRPS15, C12orf43, PAF1, WDR18, SARS2, MRPS12, ERAL1, MRPS11, MRPL46, SFSWAP, ZNF350, UBE3B, CIAO3, C1orf174, HNRNPUL1, TIMM22, HEXIM2, PRKCSH, ODAD3, RAB7A, SMG5, THOC3,
SUMF1, CCDC124, DOHH, INO80, GATB, PTBP1, BRIX1, NKIRAS2, KNSTRN, DNAJC7, ZNF484, RPS14, ZNF615, FEM1A, CCDC59, C7orf25, PCIF1, DYNC2I2, CCDC43, TMEM187, HCFC1, PEPD, DNAJC11, ZC3HC1, CASC3,
QTRT1, MORN4, HACD2, AP1G1, NR1H3, ACP2, RRP15, GTF3C5, POLR3D, HMGCR, MRPL58, ZNF81, ZNF507, VPS50, HEPACAM2, MED24, HCFC2, GLT8D2, TBC1D17, AKT1S1, TOR1A, GTPBP3, PFDN4, VPS35L, ADPRS,
TSC1, GFI1B, KIF15, KIAA1143, FDX2, CSNK2A1, PNRC2, MRPS30, KAT7, ZNF268, GCN1, ANP32E, TSC2, NTHL1, ZFP37, ATXN10, FARSA, RACK1, NDUFS3, KBTBD4, GID4, ATPAF2, STRIP1, TMEM91, B9D2,
SRCAP, LOC730183, SUPT7L, SLC4A1AP, SLC25A53, SECISBP2L, SSNA1, ANAPC2, TRUB2, COQ4, PHF5A, ACO2, NDUFS7, UQCRH, LRRC41, PLD3, C19orf47, NOP53, VPS52, RPS18, NAGPA, DOLPP1, UBN2, DAXX, TPGS1,
NR3C1, SPNS1, MRPL44, GPATCH3, SEC24C, PISD, MRPL20, HSPBP1, ZC3H6, TMEM222, COG2, IFRD2, TMEM94, MRPS7, GGA3, NDUFAF2, ERCC8, PTCD2, MRPS27, THAP4, ATG4B, TRIP4, ZCCHC4, ZBED5, STAT6,
LONP1, CATSPERD, MRPL45, PTRHD1, CENPO, RBSN, CCDC12, LMTK2, SAMM50, MRPL21, IGHMBP2, GARIN5A, EMC10, ZNF300, TMEM242, REXO1, KRR1, UTP20, MORF4L1, BROX, AIDA, DUSP12, SPTLC1, CEP350, TSR1,
SGSM2, ECSIT, NDUFS6, OXSR1, TBL3, KNTC1, USE1, SRSF3, SMPD4, MZT2B, MYDGF, LARS2, MRPL10, LRRC46, FBXL18, DCP1B, ZNF524, PIGU, FIZ1, MRPL27, MESD, EME1, RBM19, TM9SF4, TEPSIN,
NDUFAF8, GPR137, ASH2L, RIMOC1, EXOSC10, ZNF613, TMEM131, PSMD8, SREK1IP1, CWC27, TAF5, PSMC5, FTSJ3, LYRM4, FARS2, TYW3, CRYZ, METTL3, DIABLO, BRWD1, RPS28, NDUFA7, MRPS28, IDH3B, MRPS24,
NSFL1C, DMAC2, ZNF148, KDM5C, COX10, TRAK2, STRADB, ZMAT2, TAF3, KATNB1, CDK5RAP2, IPO11, TSSK6, NDUFA13, COPS7B, GPATCH1, CRADD, HNRNPM, ZNF230, GTF3C6, DARS2, CENPL, YY1, VPS16, PCED1A,
ING4, CHCHD1, MKS1, FAM204A, RNF121, LOC100133315, KPTN, AARS2, SPAG7, SMIM10L1, PRH1-TAS2R14, RPL22, RPL11, MRPL1, OAZ3, MRPL9, SH3BP5L, NCDN, KIAA0319L, CHCHD5, TRMT1, SPPL2B, LSM7, GPN1, EEF1AKMT4-ECE2,
EEF1AKMT4, CCDC121, ALG3, NDUFS2, TOMM40L, TAS1R1, NOL9, ZNF383, ZNF185, NUP188, DOLK, MRPL53, TOR1AIP1, MTF2, SRP9, SNRPE, ZNF41, C8orf33, WDR4, SMYD5, THBS4, MTX3, STK36, RPS15A, RNF25,
TIMM21, FBXO15, TIMM50, SNRPA, ACTMAP, BAX, SMG8, SLC7A6OS, PRMT7, RPS27, RANBP6, TXNDC15, MAN2C1, DCAF8, PRPF8, PSMD12, FBXO4, NCOA5, KAT8, PMPCA, ENTR1, PHB2, RELCH, PIGN, MRPL48,
DPH1, MRPL38, DEDD, TNFAIP1, RAD51AP1, IFT20, FERRY3, UQCRC1, AP5S1, WDR43, PRRC2A, RITA1, DDX54, PRPSAP1, SKA2, PRR11, SLC25A45, NLE1, ELOB, ZNF830, CCT6B, MRPL19, SNRPF, GPATCH4, ALG1,
PRMT5, SMN2, SMN1, SYMPK, OVCA2, GOSR1, RRP7A, OGFOD1, NUDT21, MZT2A, MRTO4, EMC1, NMT1, DCAKD, MRPL52, TM2D1, TUBD1, RPS6KB1, HNRNPL, FAF2, UBIAD1, GADD45GIP1, ATG14, PAGR1, BNIP1,
TAF9, RAD17, AK6, SETDB2, CAB39L, MRPS14, RPAP1, FAM162A, MIX23, PDHX, APIP, TATDN3, NSL1, MIS18A, NPM1, LSM5, ZNF143, PSMD1, ALG8, GART, MFN2, IKZF5, ACADSB, SRRD, HPS4,
CRK, GTPBP8, THAP6, SMG7, MPI, LEO1, ILF3, DDX47, TRIAP1, RBX1, RAD23A, ZWILCH, RPL4, MTX1, SLC39A9, FBXO38, ERH, MAP1LC3B, FBXO31, ZNF561, DRC8, WDR90, VEZT, FGD6, LRRC47,
SLIRP, ALKBH1, RRN3, HDAC4, EXD2, USP15, PMPCB, PPRC1, PDSS2, LRRC37A3, RBM33, PLPBP, PSMB6, NGDN, ELP5, CTDNEP1, L3MBTL2, GRWD1, ARFGEF2, ZC3H18, RACGAP1, ZNF606, DDX41, PHF8, KAT5,
CALR3, C19orf44, PPP4R3A, STX18, IGBP1, ZNF586, RAB6A, PIGL, SLC35A4, PUM1, APBB3, TNPO3, RPL7A, MED22, ZDHHC16, YARS2, EXOSC1, CACYBP, SRSF7, ZNF302, ZNF688, OTUB1, C2CD5, LSG1, SUPT5H,
SUGP1, MAU2, KIF22, HIRIP3, SPATA24, SDCBP2, PSMB5, SETD3, CCNK, RTN4IP1, QRSL1, EIF3B, TMEM87A, GANC, NOP16, HIGD2A, CLPTM1, VPS33A, WDR74, MRPL36, NOC4L, DDX51, FASTKD2, DSTYK, NCBP3,
CSTF1, AURKA, PAK4, MRPL22, TTC17, TANGO6, RSPRY1, PSME3IP1, RPUSD4, FBXW4, SIRAL1, UFC1, ISCU, WASHC2A, TAB1, TMEM208, FBXL9P, GLRX3, UBAP2L, LTAP1, ATP5F1A, SUCLA2, NUDCD3, METTL16, SLC25A26,
RCAN1, OCIAD1, MRPS23, MATR3, EHD3, CAPN14, ZNF432, HMGCL, C5orf15, UMPS, BCDIN3D, AARSD1, SCYL3, DDX5, ABT1, NDUFB8, MRPL39, ZBTB40, COMMD9, TCERG1, COQ5, PFDN2, NIT1, DDX46, CDC23,
TRMT44, RBM28, NDUFB1, CPSF2, ACOX3, SART3, PSMC3, TSLIG2, KLHL11, CSDE1, COMMD10, MKLN1, STX16, NOM1, ZNF649, SFPQ, PFDN1, PELP1, TTC27, HIF1AN, XPO6, TBC1D16, SNRNP35, CCDC40, E4F1,
PDIK1L, BLOC1S2, ZNF577, HASPIN, ABRAXAS2, SAR1B, DCP1A, CSTF3, MRPL40, HIRA, METTL17, ZZEF1, NACA, CYB5D2, KTI12, SPEF1, DHPS, LRRC8A, KYAT1, UBXN11, TMEM67, SZRD1, RNF40, CFAP119, PNPLA6,
MED13, FOXA3, URM1, ZNF292, PGS1, YWHAE, RRM1, DDX23, ZNF2, CDC73, SRSF10, RER1, MORN1, RPGRIP1L, FTO, EIF2B5, INTS7, DTL, MTLN, SRP68, DNAJB12, CTDP1, NCAPH2, LMF2, EEF1E1,
MRPS34, EME2, PRMT1, LIN7C, ZNF444, DDX17, SSR4, IDH3G, ACTR2, TOP3A, SMCR8, UQCC1, TCTN2, SERP1, EIF2A, SPOUT1, SLC30A1, CLTC, XAB2, LOC102724594, U2AF1, BABAM1, B4GALT3, EVI5L, ZNF585B,
SDHD, MCM5, PARL, TMEM217, TBC1D22B, MED27, ZNF8, ZNF518A, GOLPH3, TOMM6, TEFM, RBM42, UQCC2, EIF4G2, GSK3A, PGBD4, EMC7, NDUFA9, AKAP3, BSDC1, HPS5, GTF2H1, TRA2B, THAP1, MRPS2,
CTIF, PIERCE1, SHLD1, NOLC1, IMP3, DUS3L, RPS6KB2, RAB11FIP2, ZBTB17, SEC62, MED18, INTS4, PNPT1, BORCS7, RIF1, TYW1, BRPF1, SF3B1, HIPK1, WDR33, NAPEPLD, SLC61A1, PSMB7, TAF15, DNAJC30,
BUD23, RPS29, LRR1, TVP23B, TMEM101, KCTD5, SH2B1, IQCH, AAGAB, PCBP1, COQ9, CIAPIN1, BDP1, PFN2, IPO9, TMEM223, EID1, UBE2V2, PSKH1, HARBI1, ATG13, USP21, OSCAR, NDUFA3, MMADHC,
ANAPC1, PRR3, NEURL2, GNL1, CTSA, YIPF2, TIMM29, PRKAR1B, NDUFA5, MRPS5, PDCD2L, NUDT1, MRM2, RNF26, SDF4, B3GALT6, ATXN7L2, PPWD1, GRPEL1, CENPK, ZNF790, VCPKMT, ZNF624, YIPF6, CWC22,
NSUN4, AFG1L, WASF2, LRP6, CRY2, USF1, RUNDC1, RPS3A, PTGES3L-AARSD1, PTGES3L, RBM8A, CLN3, S100A13, CHTOP, NELFCD, ATP6AP1, SH3YL1, LRGUK, ACP1, RABAC1, ZNF773, USP40, RPS11, TNKS, UBFD1,
NRF1, METTL1, EEF1AKMT3, EARS2, PSMA2, MRPL32, PPIL1, DNTTIP2, TIMM17A, LIN52, ALDH6A1, CCDC90B, SMAP2, SIRT2, NFKBIB, SRSF4, SMIM30, PPT1, SNX5, MGME1, RPL15, NKIRAS1, EEF1A1, USP47, COMT,
SASS6, MYO9B, HAUS8, MRPS18A, SEPHS2, ZSWIM7, ZNF335, TTC19, GTF2H4, CNOT6, LMAN1, GNPAT, FSAF1, XPC, SSU72, PNKD, LSM3, AAMP, DNAJA3, RPS19, VMA12, POLDIP2, EIF4B, AKAP10, RBM15,
INTS9, HMBOX1, TFCP2, PIGW, MYO19, MLH1, EPM2AIP1, SLC39A7, RXRB, ZBTB45, XRRA1, SPCS2, TRAPPC6A, TARS3, PEX14, EIF3F, BLOC1S3, LATS1, CRBN, ZNF414, MRPL37, CYB5R5, PSMG1, OSBPL9, NDC80,
METTL4, GTF2I, PARP2, UBN1, RING1, POLL, GLYR1, DPCD, POC1A, RAD23B, WSB1, RPAIN, PGGT1B, NUP88, MTHFR, CLCN6, NDUFB5, MRPL47, MCC, TMEM168, NOL11, ATP5MF-PTCD1, ATP5MF, TP53RK, ENTREP3,
EID2, CD2BP2, RWDD1, MED1, KHDC4, TSR3, GNPTG, COPS6, WASHC4, LMF1, IWS1, EXOSC2, TSR2, KMT2D, ZNF233, ANKFY1, PODNL1, DCAF15, NUCLEOLIN, PPP1R8, VPS11, PRKAR1A, CLK4, TCTA, RHOA,
LYPLA2, HNRNPH1, ZNF274, ZNF260, WARS2, ANAPC10, ABCE1, RAF1, PIN4, PHC3, NDUFAF6, USP54, TYSND1, SUDS3, SF3A1, RTTN, CCDC157, PCCB, NUP160, MVK, PPP2CA, ZZZ3, IFNAR1, DIDO1, CAMLG,
KRABD4, PIGS, ZNRD2, ANKRD13C, RPL13A, RLF, C1orf198, MTCH2, DENND4A, C1orf53, NUF2, MTO1, MRPS10, INKA2, DDX20, PUF60, ENSA, COX20, TMEM259, PPP5C, ATP6V0C, TBC1D15, TARDBP, NFU1, GID8,
NECAP1, CETN3, RBFOX2, CELSR3, MPC2, DCAF6, FAU, ZNF573, EID2B, SELENOF, RNF220, HS2ST1, POLR2M, PCMTD1, NUP205, NFYC, DESI2, RSPH4A, RCC1L, BCAT2, UFD1, CDC45, ARHGEF1, RAVER1, NDUFC1
